# Motor Cortex-cluster-TYROBP+ CD74+ Layer 1-6 Microglia

Organism: Homo sapiens
Source: Enrichr library Azimuth 2023
Set type: marker genes of a cell type
Resource: https://azimuth.hubmapconsortium.org/

Genes (9):
- APBB1IP (amyloid beta precursor protein binding family B member 1 interacting protein)
- CD74 (CD74 molecule)
- CX3CR1 (C-X3-C motif chemokine receptor 1)
- FYB1 (FYN binding protein 1)
- P2RY12 (purinergic receptor P2Y12)
- PTPRC (protein tyrosine phosphatase receptor type C)
- SLCO2B1 (solute carrier organic anion transporter family member 2B1)
- TBXAS1 (thromboxane A synthase 1)
- TYROBP (transmembrane immune signaling adaptor TYROBP)
